# response to gamma radiation (GO:0010332)

Organism: Caenorhabditis elegans
Source: WormEnrichr library GO Biological Process AutoRIF Predicted zscore
Set type: genes predicted for the term from their co-expression with genes already linked to it

Genes (200):
brf-1, F35C11.5, F23D12.2, F26G1.1, bir-2, spat-1, D2030.8, snpc-4, fem-2, Y52E8A.2, simr-1, C49H3.4, F59E12.9, evl-18, ekl-4, pph-4.2, pig-1, mig-32, bath-29, W06B4.1, jhdm-1, tbc-2, swah-1, Y48G10A.2, age-1,
zyg-11, Y119C1A.1, mbtr-1, T24D1.2, set-25, ctnb-1, dom-3, nse-1, inx-22, pole-1, F12A10.8, supr-1, syp-5, msh-6, C06A5.3, lotr-1, mina-1, cpsf-4, tdpt-1, mes-4, C50B6.3, F48A11.4, dnj-26, prom-1, rec-8,
wdr-20, F48E8.2, rcor-1, rpn-7, F47D12.9, wdr-83, mrg-1, pal-1, T13F2.6, tdc-1, bath-30, trcs-2, T11G6.5, C23H3.5, oma-1, nyn-2, fog-1, rict-1, cdc-25.1, dsb-2, thoc-2, cyb-2.1, F07H5.10, gld-3, kin-18,
spn-4, rga-3, cec-10, mys-1, C08H9.16, aka-1, K04G7.1, F54D10.5, air-1, R119.1, F53F10.8, pie-1, tbx-36, athp-2, sun-1, nmy-2, sin-3, C05C10.5, tag-65, tbp-1, ubr-5, mex-6, K09E3.7, C16C8.12, mex-5,
mre-11, tag-321, rmh-1, C08F8.3, C50F2.2, btb-19, slfl-3, C18H2.2, drsh-1, npp-18, nprl-3, exo-1, B0238.9, ythc-2, ztf-8, F57C9.4, gkow-1, gcc-2, picc-1, C49F5.6, xpc-1, mei-1, smc-6, egc-2, fbxa-206,
plk-1, set-5, pos-1, T05H10.1, F32D1.7, ulp-1, C13G5.2, pgm-3, set-24, arv-1, F26A1.1, meg-2, T02E1.2, snpc-1.4, C42C1.8, mog-7, dcap-2, eri-1, rfc-3, fem-3, daf-18, pqn-51, brc-1, F14D7.2, xpo-2,
anat-1, F19F10.11, glp-1, F55H2.7, fcd-2, eri-9, T09B9.1, blos-4, gldr-2, polq-1, gon-4, gln-6, F31B9.3, mip-2, usp-46, rtel-1, gls-1, gei-14, hrpk-2, dscc-1, F52B5.2, set-14, mel-26, cfp-1, aap-1,
pigv-1, snpc-1.2, F58B3.6, puf-6, rad-51, nth-1, lin-54, ctf-4, H04D03.2, C04B4.2, bath-34, mig-5, Y59E9AL.36, Y50D4A.1, K06B9.4, ZC53.1, R02F2.4, dvc-1, C01G5.5, F46B6.5, ced-5, ztf-1, Y50D4C.6, F55A11.4, W03C9.2
